Organism: Mus musculus
Source: miEAA, miRTarBase mature

microRNAs (14):
- mmu-miR-338-5p
- mmu-miR-369-3p
- mmu-miR-466j
- mmu-miR-466d-5p
- mmu-miR-466n-5p
- mmu-miR-466h-5p
- mmu-miR-466i-5p
- mmu-miR-654-3p
- mmu-miR-374c-5p
- mmu-miR-466m-5p
- mmu-miR-301b-3p
- mmu-miR-466k
- mmu-miR-669m-5p
- mmu-miR-466l-5p

microRNA set: Gfra2
